Organism: Xenopus laevis
Source: Gene Ontology annotations
Aspect: biological process
Evidence codes: IEA electronic annotation

Genes annotated directly: acts upstream of or within, IEA (70):
- bcar1.L (BCAR1, Cas family scaffold protein L homeolog)
- bcar1.S (BCAR1, Cas family scaffold protein S homeolog)
- ddr1.L (discoidin domain receptor tyrosine kinase 1 L homeolog)
- ddr1.S (discoidin domain receptor tyrosine kinase 1 S homeolog)
- ddr2.L (discoidin domain receptor tyrosine kinase 2 L homeolog)
- ddr2.S (discoidin domain receptor tyrosine kinase 2 S homeolog)
- ddr2l.S (discoidin domain receptor tyrosine kinase 2 like S homeolog)
- egfr.L (epidermal growth factor receptor L homeolog)
- egfr.S (epidermal growth factor receptor S homeolog)
- epha10.L (EPH receptor A10 L homeolog)
- epha2.L (EPH receptor A2 L homeolog)
- epha2.S (EPH receptor A2 S homeolog)
- epha3.L (EPH receptor A3 L homeolog)
- epha3.S (EPH receptor A3 S homeolog)
- epha4.L (EPH receptor A4 L homeolog)
- epha4.S (EPH receptor A4 S homeolog)
- epha7.L (EPH receptor A7 L homeolog)
- epha7.S (EPH receptor A7 S homeolog)
- ephb1.L (EPH receptor B1 L homeolog)
- ephb1.S (EPH receptor B1 S homeolog)
- ephb3.L (EPH receptor B3 L homeolog)
- ephb3.S (EPH receptor B3 S homeolog)
- ephb4.L (EPH receptor B4 L homeolog)
- ephb4.S (EPH receptor B4 S homeolog)
- erbb2.L (erb-b2 receptor tyrosine kinase 2 L homeolog)
- erbb2.S (erb-b2 receptor tyrosine kinase 2 S homeolog)
- erbb3.L (erb-b2 receptor tyrosine kinase 3 L homeolog)
- erbb3.S (erb-b2 receptor tyrosine kinase 3 S homeolog)
- erbb4.L (erb-b2 receptor tyrosine kinase 4 L homeolog)
- erbb4.S (erb-b2 receptor tyrosine kinase 4 S homeolog)
- flt4.L (fms related tyrosine kinase 4 L homeolog)
- flt4.S (fms related tyrosine kinase 4 S homeolog)
- gfra1.L (GDNF family receptor alpha 1 L homeolog)
- gfra1.S (GDNF family receptor alpha 1 S homeolog)
- gfra3.L (GDNF family receptor alpha 3 L homeolog)
- gfra3.S (GDNF family receptor alpha 3 S homeolog)
- gfra4.S (GDNF family receptor alpha 4 S homeolog)
- igf1r.L (insulin like growth factor 1 receptor L homeolog)
- igf1r.S (insulin like growth factor 1 receptor S homeolog)
- insr.L (insulin receptor L homeolog)
- insr.S (insulin receptor S homeolog)
- insrr.L (insulin receptor related receptor L homeolog)
- insrr.S (insulin receptor related receptor S homeolog)
- kdr.L (kinase insert domain receptor L homeolog)
- kdr.S (kinase insert domain receptor S homeolog)
- kdrl.L (kinase insert domain receptor like L homeolog)
- kif16b.L (kinesin family member 16B L homeolog)
- kit.L (KIT proto-oncogene receptor tyrosine kinase L homeolog)
- kit.S (KIT proto-oncogene receptor tyrosine kinase S homeolog)
- LOC108705066 (ephrin type-B receptor 2)
- met.L (MET proto-oncogene, receptor tyrosine kinase L homeolog)
- mst1r.L (macrophage stimulating 1 receptor L homeolog)
- mst1r.S (macrophage stimulating 1 receptor S homeolog)
- nedd9.L (neural precursor cell expressed, developmentally down-regulated 9 L homeolog)
- nedd9.S (neural precursor cell expressed, developmentally down-regulated 9 S homeolog)
- ntrk1.L (neurotrophic receptor tyrosine kinase 1 L homeolog)
- ntrk2.L (neurotrophic receptor tyrosine kinase 2 L homeolog)
- ntrk2.S (neurotrophic receptor tyrosine kinase 2 S homeolog)
- ntrk3.L (neurotrophic receptor tyrosine kinase 3 L homeolog)
- pdgfra.L (platelet derived growth factor receptor alpha L homeolog)
- pdgfra.S (platelet derived growth factor receptor alpha S homeolog)
- pik3r1.L (phosphoinositide-3-kinase regulatory subunit 1 L homeolog)
- pik3r1.S (phosphoinositide-3-kinase regulatory subunit 1 S homeolog)
- ptk2b.S (protein tyrosine kinase 2 beta S homeolog)
- ror1.L (receptor tyrosine kinase-like orphan receptor 1 L homeolog)
- ror1.S (receptor tyrosine kinase-like orphan receptor 1 S homeolog)
- ror2.L (receptor tyrosine kinase like orphan receptor 2 L homeolog)
- ror2.S (receptor tyrosine kinase like orphan receptor 2 S homeolog)
- tek.L (TEK receptor tyrosine kinase L homeolog)
- tek.S (TEK receptor tyrosine kinase S homeolog)

Further genes annotated to more specific terms (68):
abl1.S ag1.S akt1.S akt1s1.L akt1s1.S btc.L btc.S crk.L dvl2.L efna1.L efna1.S efna3.L efna4.L efna5.L efna5.S efnb1.L efnb2.L efnb2.S ereg.L ereg.S fgf1.L fgf2.L fgf3.L fgf8.L fgf9.S
fgfr1.L fgfr2.L fgfr2.S fgfr3.L fgfr3.S fgfr4.L fgfr4.S flrt3.S flt1.L flt1.S garem1.S gdnf.L grb2.L grb2.S igfbp5.L irs1.L irs1.S irs2.L irs4.L irs4.S jak1.L jak1.S jak2.L nrp1.L nrp2.L
nrp2.S pax3.L pax3.S pax7.L pax7.S pnhd.L pqbp1.L ralb.L ralb.S sack1a.L shcbp1.L shcbp1.S stat3.L sulf1.L sulf1.S sulf2.L sulf2.S tyk2.L

GO term: cell surface receptor protein tyrosine kinase signaling pathway
The series of molecular signals initiated by an extracellular ligand binding to a receptor on the surface of the target cell where the receptor possesses tyrosine kinase activity, and ending with the regulation of a downstream cellular process, e.g. transcription.
Identifier: GO:0007169
Synonyms: transmembrane receptor protein tyrosine kinase signalling pathway
Parent terms: is a enzyme-linked receptor protein signaling pathway
Child terms with annotated genes: insulin receptor signaling pathway (10); fibroblast growth factor receptor signaling pathway (24); glial cell-derived neurotrophic factor receptor signaling pathway (5); collagen-activated tyrosine kinase receptor signaling pathway (2); vascular endothelial growth factor signaling pathway (3); Kit signaling pathway (2); ERBB signaling pathway (12); platelet-derived growth factor receptor signaling pathway (3); insulin-like growth factor receptor signaling pathway (6); vascular endothelial growth factor receptor signaling pathway (4); neurotrophin TRK receptor signaling pathway (2); hepatocyte growth factor receptor signaling pathway (1); ephrin receptor signaling pathway (12); growth hormone receptor signaling pathway (5)
